Relations of Homo sapiens SNORD15A in curated interaction databases, through Pathway Commons

SNORD15A interacts with RNA28S5 (IntAct) [PMID 27184079]; TRIM25 (BioGRID) [PMID 29117863].